# JUN (Jun proto-oncogene, AP-1 transcription factor subunit)

Organism: Homo sapiens
Source: TransmiR v3, ChIP-seq

Level 1: binding at a predicted promoter (484):
hsa-mir-3929, hsa-mir-4261, hsa-mir-1185-1, hsa-mir-10396a, hsa-mir-7-2, hsa-mir-1302-7, hsa-mir-3646, hsa-mir-8485, hsa-mir-3661, hsa-mir-4522, hsa-mir-7975, hsa-mir-296, hsa-mir-3678, hsa-mir-6717, hsa-mir-5698, hsa-mir-3622b, hsa-mir-1184-2, hsa-mir-7151, hsa-mir-3648-2, hsa-mir-6511a-2, hsa-mir-3199-1, hsa-mir-10396b, hsa-mir-4712, hsa-mir-3919, hsa-mir-3976,
hsa-mir-10522, hsa-mir-4801, hsa-mir-4758, hsa-mir-12132, hsa-mir-1245b, hsa-mir-151b, hsa-mir-4716, hsa-mir-4521, hsa-mir-4518, hsa-mir-4726, hsa-mir-6770-2, hsa-mir-3180-5, hsa-mir-6080, hsa-mir-4290, hsa-mir-3158-2, hsa-mir-12127, hsa-mir-4432, hsa-mir-3934, hsa-mir-7849, hsa-mir-4787, hsa-mir-4324, hsa-mir-6724-2, hsa-mir-7702, hsa-mir-9-2, hsa-mir-4266,
hsa-mir-4660, hsa-mir-329-2, hsa-mir-4433a, hsa-mir-4665, hsa-mir-3619, hsa-mir-5681a, hsa-mir-4322, hsa-mir-6072, hsa-mir-6829, hsa-mir-139, hsa-mir-5708, hsa-mir-1976, hsa-mir-3926-2, hsa-mir-1231, hsa-mir-6724-4, hsa-mir-487b, hsa-mir-4505, hsa-mir-8052, hsa-mir-5704, hsa-mir-203b, hsa-mir-5186, hsa-mir-4514, hsa-mir-4645, hsa-mir-4280, hsa-mir-3180-1,
hsa-mir-12124, hsa-mir-5004, hsa-mir-1260b, hsa-mir-4486, hsa-mir-587, hsa-mir-3190, hsa-mir-4674, hsa-mir-3194, hsa-mir-4640, hsa-let-7b, hsa-mir-6880, hsa-mir-1207, hsa-mir-4471, hsa-mir-3180-2, hsa-mir-6510, hsa-mir-6828, hsa-mir-3622a, hsa-mir-4425, hsa-mir-495, hsa-mir-6090, hsa-mir-5689, hsa-mir-548h-5, hsa-mir-12125, hsa-mir-5692c-2, hsa-mir-3179-2,
hsa-mir-1470, hsa-mir-4253, hsa-mir-2052, hsa-mir-1225, hsa-mir-12119, hsa-mir-3151, hsa-mir-181c, hsa-mir-412, hsa-mir-10401, hsa-mir-1197, hsa-mir-4698, hsa-mir-4520-2, hsa-mir-1302-9, hsa-mir-1224, hsa-mir-548z, hsa-mir-4697, hsa-mir-1913, hsa-mir-5191, hsa-mir-378h, hsa-mir-483, hsa-mir-5583-1, hsa-mir-7850, hsa-mir-548d-2, hsa-mir-519e, hsa-mir-6796,
hsa-mir-4528, hsa-mir-329-1, hsa-mir-1185-2, hsa-mir-663a, hsa-mir-4652, hsa-mir-5003, hsa-mir-511, hsa-mir-1972-2, hsa-mir-146b, hsa-mir-6129, hsa-mir-4276, hsa-mir-7848, hsa-mir-10524, hsa-mir-1302-10, hsa-mir-4736, hsa-mir-144, hsa-mir-378i, hsa-mir-129-2, hsa-mir-1208, hsa-mir-3913-2, hsa-mir-519c, hsa-mir-12118, hsa-mir-544a, hsa-mir-3913-1, hsa-mir-9718,
hsa-mir-3928, hsa-mir-5590, hsa-mir-4420, hsa-mir-6715a, hsa-mir-8067, hsa-mir-4275, hsa-mir-4284, hsa-mir-4754, hsa-mir-4298, hsa-mir-5696, hsa-mir-11401, hsa-mir-9902-2, hsa-mir-6815, hsa-mir-6724-3, hsa-mir-4466, hsa-mir-4329, hsa-mir-4802, hsa-mir-1184-3, hsa-mir-548m, hsa-mir-520e, hsa-mir-330, hsa-mir-411, hsa-mir-9986, hsa-mir-10523, hsa-mir-4703,
hsa-mir-4746, hsa-mir-8089, hsa-mir-192, hsa-mir-1282, hsa-mir-4256, hsa-mir-181d, hsa-mir-132, hsa-mir-4477a, hsa-mir-515-1, hsa-mir-4794, hsa-mir-494, hsa-mir-2682, hsa-mir-3925, hsa-mir-3117, hsa-mir-1285-2, hsa-mir-6720, hsa-mir-4429, hsa-mir-4267, hsa-mir-563, hsa-mir-6744, hsa-mir-6833, hsa-mir-1283-1, hsa-mir-548f-1, hsa-mir-7855, hsa-mir-944,
hsa-mir-9898, hsa-mir-4649, hsa-mir-3188, hsa-mir-7977, hsa-mir-451a, hsa-mir-6792, hsa-mir-7156, hsa-mir-4289, hsa-mir-7112, hsa-mir-570, hsa-mir-4478, hsa-mir-6756, hsa-mir-3195, hsa-mir-6773, hsa-mir-5092, hsa-mir-12135, hsa-mir-629, hsa-mir-4442, hsa-mir-410, hsa-mir-342, hsa-mir-1206, hsa-mir-374a, hsa-mir-12129, hsa-mir-3675, hsa-mir-137,
hsa-mir-548ak, hsa-mir-3685, hsa-mir-4734, hsa-mir-323a, hsa-mir-541, hsa-mir-7846, hsa-mir-124-3, hsa-mir-3681, hsa-mir-10395, hsa-mir-4659b, hsa-mir-12117, hsa-mir-9902-1, hsa-mir-548aq, hsa-mir-615, hsa-mir-7703, hsa-mir-1271, hsa-mir-12122, hsa-mir-568, hsa-mir-6794, hsa-mir-4513, hsa-mir-381, hsa-mir-515-2, hsa-mir-12126, hsa-mir-3927, hsa-mir-374b,
hsa-mir-7845, hsa-mir-320b-1, hsa-mir-1193, hsa-mir-4483, hsa-mir-4446, hsa-mir-496, hsa-mir-9903, hsa-mir-194-2, hsa-mir-10400, hsa-mir-6068, hsa-mir-3664, hsa-mir-6887, hsa-mir-6077, hsa-mir-1843, hsa-mir-3174, hsa-mir-5680, hsa-mir-7973-1, hsa-mir-4737, hsa-mir-1323, hsa-mir-26a-1, hsa-mir-6731, hsa-mir-548a-2, hsa-mir-1205, hsa-mir-1202, hsa-mir-3921,
hsa-mir-6089-1, hsa-mir-6809, hsa-mir-938, hsa-mir-10397, hsa-mir-498, hsa-mir-486-1, hsa-mir-143, hsa-mir-3180-4, hsa-mir-6859-2, hsa-mir-5197, hsa-mir-526b, hsa-mir-3663, hsa-mir-4516, hsa-mir-9-3, hsa-mir-3648-1, hsa-mir-10526, hsa-mir-1305, hsa-mir-548g, hsa-mir-6860, hsa-mir-6757, hsa-mir-656, hsa-mir-4724, hsa-mir-1302-5, hsa-mir-4678, hsa-mir-4671,
hsa-mir-5087, hsa-mir-1267, hsa-mir-3202-1, hsa-mir-3621, hsa-mir-8087, hsa-mir-3156-3, hsa-mir-10398, hsa-mir-548v, hsa-mir-5684, hsa-mir-10394, hsa-mir-10399, hsa-mir-6529, hsa-mir-6782, hsa-mir-34a, hsa-mir-4715, hsa-mir-4310, hsa-mir-6730, hsa-mir-6078, hsa-mir-489, hsa-mir-4670, hsa-mir-3191, hsa-mir-12115, hsa-mir-4287, hsa-mir-4739, hsa-mir-8065,
hsa-mir-1302-2, hsa-mir-1199, hsa-mir-409, hsa-mir-1179, hsa-mir-379, hsa-mir-4757, hsa-mir-606, hsa-mir-9851, hsa-mir-1245a, hsa-mir-3124, hsa-mir-4708, hsa-mir-12136, hsa-mir-337, hsa-mir-651, hsa-mir-3650, hsa-mir-665, hsa-mir-12116, hsa-mir-3606, hsa-mir-5571, hsa-mir-371b, hsa-mir-5703, hsa-mir-369, hsa-mir-6071, hsa-mir-3660, hsa-mir-3139,
hsa-mir-211, hsa-mir-4632, hsa-mir-466, hsa-mir-10393, hsa-mir-4710, hsa-mir-3180-3, hsa-mir-7153, hsa-mir-11399, hsa-mir-545, hsa-mir-8078, hsa-mir-10392, hsa-mir-4464, hsa-mir-12130, hsa-mir-759, hsa-mir-12133, hsa-mir-4492, hsa-mir-4462, hsa-mir-5700, hsa-mir-190a, hsa-mir-551a, hsa-mir-889, hsa-mir-6131, hsa-mir-512-2, hsa-mir-4282, hsa-mir-6083,
hsa-mir-380, hsa-mir-4763, hsa-mir-3178, hsa-mir-5093, hsa-mir-548b, hsa-mir-154, hsa-mir-3147, hsa-mir-12121, hsa-mir-3150b, hsa-mir-331, hsa-mir-603, hsa-mir-4796, hsa-mir-8076, hsa-mir-1910, hsa-mir-520a, hsa-mir-539, hsa-mir-604, hsa-mir-153-1, hsa-mir-320c-2, hsa-mir-4667, hsa-mir-548f-3, hsa-mir-197, hsa-mir-7-3, hsa-mir-219a-1, hsa-mir-1249,
hsa-mir-3665, hsa-mir-655, hsa-mir-3975, hsa-mir-2117, hsa-mir-8079, hsa-mir-3166, hsa-mir-6073, hsa-mir-4294, hsa-mir-1301, hsa-mir-1234, hsa-mir-5694, hsa-mir-145, hsa-mir-12128, hsa-mir-6724-1, hsa-mir-4465, hsa-mir-512-1, hsa-mir-190b, hsa-mir-7973-2, hsa-let-7a-3, hsa-mir-4776-2, hsa-mir-7978, hsa-mir-335, hsa-mir-3185, hsa-mir-212, hsa-mir-543,
hsa-mir-3143, hsa-mir-4638, hsa-mir-5002, hsa-mir-3148, hsa-mir-649, hsa-mir-4278, hsa-mir-7155, hsa-mir-4767, hsa-mir-4683, hsa-mir-126, hsa-mir-4508, hsa-mir-6074, hsa-mir-4732, hsa-mir-3920, hsa-mir-299, hsa-mir-592, hsa-mir-4487, hsa-mir-874, hsa-mir-3926-1, hsa-mir-421, hsa-mir-3159, hsa-mir-4262, hsa-mir-1269b, hsa-mir-12114, hsa-mir-5787,
hsa-mir-6076, hsa-mir-7847, hsa-mir-758, hsa-mir-5693, hsa-mir-1302-3, hsa-mir-3196, hsa-mir-4531, hsa-mir-4530, hsa-mir-520f, hsa-mir-10525, hsa-mir-125b-1, hsa-mir-298, hsa-mir-3149, hsa-mir-3132, hsa-mir-548q, hsa-mir-1972-1, hsa-mir-670, hsa-mir-653, hsa-mir-4472-2, hsa-mir-3649, hsa-mir-1184-1, hsa-mir-1538, hsa-mir-550b-1, hsa-mir-4529, hsa-mir-3529,
hsa-mir-6716, hsa-mir-5188, hsa-mir-142, hsa-mir-377, hsa-mir-4260, hsa-mir-3908, hsa-mir-3714, hsa-mir-4501, hsa-mir-718

Level 2: binding at a promoter supported by high-throughput data (857):
hsa-let-7a-1, hsa-let-7a-2, hsa-let-7c, hsa-let-7d, hsa-let-7e, hsa-let-7f-1, hsa-let-7f-2, hsa-let-7g, hsa-let-7i, hsa-mir-100, hsa-mir-101-1, hsa-mir-101-2, hsa-mir-103a-1, hsa-mir-103a-2, hsa-mir-106b, hsa-mir-107, hsa-mir-10a, hsa-mir-1178, hsa-mir-1180, hsa-mir-1181, hsa-mir-1182, hsa-mir-1183, hsa-mir-1200, hsa-mir-1204, hsa-mir-1226,
hsa-mir-1227, hsa-mir-1228, hsa-mir-1229, hsa-mir-1233-1, hsa-mir-1233-2, hsa-mir-1236, hsa-mir-1237, hsa-mir-1238, hsa-mir-1243, hsa-mir-1244-1, hsa-mir-1248, hsa-mir-1252, hsa-mir-1254-1, hsa-mir-1255a, hsa-mir-1255b-2, hsa-mir-1256, hsa-mir-1258, hsa-mir-125a, hsa-mir-125b-2, hsa-mir-1262, hsa-mir-1266, hsa-mir-1268b, hsa-mir-1272, hsa-mir-1273c, hsa-mir-1273d,
hsa-mir-1273f, hsa-mir-1273g, hsa-mir-1276, hsa-mir-1277, hsa-mir-1278, hsa-mir-128-1, hsa-mir-1281, hsa-mir-1284, hsa-mir-1285-1, hsa-mir-1287, hsa-mir-1288, hsa-mir-1289-1, hsa-mir-1290, hsa-mir-1291, hsa-mir-1292, hsa-mir-1293, hsa-mir-1294, hsa-mir-1296, hsa-mir-1302-11, hsa-mir-1302-4, hsa-mir-1303, hsa-mir-1304, hsa-mir-1306, hsa-mir-1307, hsa-mir-130a,
hsa-mir-130b, hsa-mir-1322, hsa-mir-1343, hsa-mir-135b, hsa-mir-138-1, hsa-mir-140, hsa-mir-141, hsa-mir-1469, hsa-mir-146a, hsa-mir-147b, hsa-mir-148a, hsa-mir-148b, hsa-mir-149, hsa-mir-151a, hsa-mir-152, hsa-mir-1537, hsa-mir-1539, hsa-mir-155, hsa-mir-15a, hsa-mir-15b, hsa-mir-16-1, hsa-mir-16-2, hsa-mir-17, hsa-mir-181a-2, hsa-mir-181b-2,
hsa-mir-182, hsa-mir-1825, hsa-mir-183, hsa-mir-185, hsa-mir-186, hsa-mir-188, hsa-mir-18a, hsa-mir-1908, hsa-mir-1909, hsa-mir-191, hsa-mir-1914, hsa-mir-1915, hsa-mir-193a, hsa-mir-193b, hsa-mir-194-1, hsa-mir-195, hsa-mir-196a-1, hsa-mir-196b, hsa-mir-198, hsa-mir-199a-1, hsa-mir-199a-2, hsa-mir-19a, hsa-mir-19b-1, hsa-mir-200a, hsa-mir-200b,
hsa-mir-200c, hsa-mir-203a, hsa-mir-20a, hsa-mir-21, hsa-mir-210, hsa-mir-2110, hsa-mir-2116, hsa-mir-214, hsa-mir-215, hsa-mir-218-1, hsa-mir-218-2, hsa-mir-22, hsa-mir-221, hsa-mir-222, hsa-mir-224, hsa-mir-2276, hsa-mir-2277, hsa-mir-2278, hsa-mir-2355, hsa-mir-23a, hsa-mir-23b, hsa-mir-24-1, hsa-mir-24-2, hsa-mir-2467, hsa-mir-25,
hsa-mir-26a-2, hsa-mir-26b, hsa-mir-27a, hsa-mir-27b, hsa-mir-28, hsa-mir-2861, hsa-mir-2909, hsa-mir-29a, hsa-mir-29b-1, hsa-mir-29b-2, hsa-mir-29c, hsa-mir-301a, hsa-mir-301b, hsa-mir-3064, hsa-mir-30a, hsa-mir-30b, hsa-mir-30c-1, hsa-mir-30c-2, hsa-mir-30d, hsa-mir-30e, hsa-mir-31, hsa-mir-3115, hsa-mir-3116-1, hsa-mir-3119-2, hsa-mir-3120,
hsa-mir-3121, hsa-mir-3122, hsa-mir-3125, hsa-mir-3126, hsa-mir-3127, hsa-mir-3128, hsa-mir-3130-2, hsa-mir-3133, hsa-mir-3134, hsa-mir-3135a, hsa-mir-3136, hsa-mir-3137, hsa-mir-3138, hsa-mir-3140, hsa-mir-3142, hsa-mir-3146, hsa-mir-3150a, hsa-mir-3153, hsa-mir-3155a, hsa-mir-3157, hsa-mir-3158-1, hsa-mir-3160-1, hsa-mir-3161, hsa-mir-3162, hsa-mir-3163,
hsa-mir-3164, hsa-mir-3165, hsa-mir-3170, hsa-mir-3171, hsa-mir-3173, hsa-mir-3175, hsa-mir-3176, hsa-mir-3177, hsa-mir-3179-1, hsa-mir-3179-4, hsa-mir-3181, hsa-mir-3183, hsa-mir-3184, hsa-mir-3189, hsa-mir-3192, hsa-mir-3193, hsa-mir-3197, hsa-mir-3198-1, hsa-mir-3198-2, hsa-mir-3199-2, hsa-mir-32, hsa-mir-3200, hsa-mir-320a, hsa-mir-320b-2, hsa-mir-324,
hsa-mir-326, hsa-mir-339, hsa-mir-33a, hsa-mir-33b, hsa-mir-340, hsa-mir-34b, hsa-mir-34c, hsa-mir-3605, hsa-mir-3607, hsa-mir-3609, hsa-mir-361, hsa-mir-3610, hsa-mir-3611, hsa-mir-3613, hsa-mir-3614, hsa-mir-3615, hsa-mir-3616, hsa-mir-3618, hsa-mir-362, hsa-mir-3620, hsa-mir-3651, hsa-mir-3652, hsa-mir-3653, hsa-mir-3654, hsa-mir-3655,
hsa-mir-3656, hsa-mir-3657, hsa-mir-3658, hsa-mir-3659, hsa-mir-365a, hsa-mir-365b, hsa-mir-3662, hsa-mir-3666, hsa-mir-3667, hsa-mir-3671, hsa-mir-3677, hsa-mir-3679, hsa-mir-3680-1, hsa-mir-3680-2, hsa-mir-3684, hsa-mir-3688-2, hsa-mir-3691, hsa-mir-3692, hsa-mir-375, hsa-mir-378a, hsa-mir-378d-2, hsa-mir-378g, hsa-mir-378j, hsa-mir-3909, hsa-mir-3910-2,
hsa-mir-3912, hsa-mir-3915, hsa-mir-3916, hsa-mir-3917, hsa-mir-3922, hsa-mir-3936, hsa-mir-3938, hsa-mir-3939, hsa-mir-3940, hsa-mir-3941, hsa-mir-3942, hsa-mir-3944, hsa-mir-3945, hsa-mir-3960, hsa-mir-3973, hsa-mir-3978, hsa-mir-423, hsa-mir-424, hsa-mir-425, hsa-mir-4257, hsa-mir-4258, hsa-mir-4259, hsa-mir-4263, hsa-mir-4285, hsa-mir-429,
hsa-mir-4292, hsa-mir-4293, hsa-mir-4295, hsa-mir-4296, hsa-mir-4304, hsa-mir-4306, hsa-mir-4307, hsa-mir-4308, hsa-mir-4315-1, hsa-mir-4315-2, hsa-mir-4323, hsa-mir-4326, hsa-mir-4421, hsa-mir-4422, hsa-mir-4423, hsa-mir-4424, hsa-mir-4427, hsa-mir-4434, hsa-mir-4435-1, hsa-mir-4435-2, hsa-mir-4436b-1, hsa-mir-4438, hsa-mir-4439, hsa-mir-4440, hsa-mir-4441,
hsa-mir-4444-1, hsa-mir-4447, hsa-mir-4448, hsa-mir-4449, hsa-mir-4451, hsa-mir-4452, hsa-mir-4453, hsa-mir-4457, hsa-mir-4458, hsa-mir-4459, hsa-mir-4461, hsa-mir-4467, hsa-mir-4469, hsa-mir-4470, hsa-mir-4479, hsa-mir-4480, hsa-mir-4482, hsa-mir-4485, hsa-mir-4489, hsa-mir-4496, hsa-mir-4498, hsa-mir-4499, hsa-mir-449a, hsa-mir-449b, hsa-mir-449c,
hsa-mir-4500, hsa-mir-4503, hsa-mir-4504, hsa-mir-4506, hsa-mir-450a-1, hsa-mir-450a-2, hsa-mir-450b, hsa-mir-4511, hsa-mir-4512, hsa-mir-4515, hsa-mir-4517, hsa-mir-4519, hsa-mir-452, hsa-mir-4523, hsa-mir-4533, hsa-mir-4534, hsa-mir-454, hsa-mir-455, hsa-mir-4633, hsa-mir-4635, hsa-mir-4637, hsa-mir-4639, hsa-mir-4641, hsa-mir-4642, hsa-mir-4644,
hsa-mir-4646, hsa-mir-4647, hsa-mir-4648, hsa-mir-4651, hsa-mir-4653, hsa-mir-4654, hsa-mir-4655, hsa-mir-4657, hsa-mir-4658, hsa-mir-4659a, hsa-mir-4663, hsa-mir-4664, hsa-mir-4666a, hsa-mir-4668, hsa-mir-4669, hsa-mir-4672, hsa-mir-4673, hsa-mir-4676, hsa-mir-4677, hsa-mir-4680, hsa-mir-4681, hsa-mir-4684, hsa-mir-4685, hsa-mir-4687, hsa-mir-4688,
hsa-mir-4690, hsa-mir-4691, hsa-mir-4695, hsa-mir-4699, hsa-mir-4700, hsa-mir-4701, hsa-mir-4706, hsa-mir-4707, hsa-mir-4709, hsa-mir-4714, hsa-mir-4720, hsa-mir-4721, hsa-mir-4722, hsa-mir-4723, hsa-mir-4725, hsa-mir-4727, hsa-mir-4728, hsa-mir-4729, hsa-mir-4730, hsa-mir-4731, hsa-mir-4733, hsa-mir-4738, hsa-mir-4741, hsa-mir-4742, hsa-mir-4743,
hsa-mir-4744, hsa-mir-4745, hsa-mir-4748, hsa-mir-4749, hsa-mir-4750, hsa-mir-4751, hsa-mir-4753, hsa-mir-4755, hsa-mir-4761, hsa-mir-4762, hsa-mir-4765, hsa-mir-4766, hsa-mir-4768, hsa-mir-4769, hsa-mir-4771-2, hsa-mir-4773-1, hsa-mir-4774, hsa-mir-4775, hsa-mir-4777, hsa-mir-4779, hsa-mir-4781, hsa-mir-4782, hsa-mir-4784, hsa-mir-4785, hsa-mir-4786,
hsa-mir-4793, hsa-mir-4795, hsa-mir-4797, hsa-mir-4799, hsa-mir-4800, hsa-mir-4803, hsa-mir-4804, hsa-mir-484, hsa-mir-491, hsa-mir-497, hsa-mir-4999, hsa-mir-499a, hsa-mir-5000, hsa-mir-5001, hsa-mir-5006, hsa-mir-5009, hsa-mir-500a, hsa-mir-500b, hsa-mir-501, hsa-mir-5010, hsa-mir-502, hsa-mir-503, hsa-mir-5047, hsa-mir-505, hsa-mir-5088,
hsa-mir-5089, hsa-mir-5090, hsa-mir-5091, hsa-mir-5094, hsa-mir-5095, hsa-mir-5096, hsa-mir-5187, hsa-mir-5189, hsa-mir-5192, hsa-mir-5194, hsa-mir-532, hsa-mir-542, hsa-mir-544b, hsa-mir-548a-3, hsa-mir-548aa-2, hsa-mir-548ac, hsa-mir-548ag-2, hsa-mir-548al, hsa-mir-548am, hsa-mir-548an, hsa-mir-548ar, hsa-mir-548as, hsa-mir-548at, hsa-mir-548au, hsa-mir-548aw,
hsa-mir-548bb, hsa-mir-548c, hsa-mir-548d-1, hsa-mir-548e, hsa-mir-548f-5, hsa-mir-548h-1, hsa-mir-548j, hsa-mir-548k, hsa-mir-548l, hsa-mir-548n, hsa-mir-548o-2, hsa-mir-548p, hsa-mir-548s, hsa-mir-548t, hsa-mir-548u, hsa-mir-550a-1, hsa-mir-550a-2, hsa-mir-550a-3, hsa-mir-551b, hsa-mir-553, hsa-mir-554, hsa-mir-555, hsa-mir-556, hsa-mir-5572, hsa-mir-558,
hsa-mir-5581, hsa-mir-5582, hsa-mir-5584, hsa-mir-5585, hsa-mir-5586, hsa-mir-5587, hsa-mir-5588, hsa-mir-559, hsa-mir-561, hsa-mir-562, hsa-mir-564, hsa-mir-567, hsa-mir-5682, hsa-mir-5687, hsa-mir-5688, hsa-mir-569, hsa-mir-5690, hsa-mir-5692b, hsa-mir-5695, hsa-mir-5697, hsa-mir-5699, hsa-mir-5702, hsa-mir-5706, hsa-mir-571, hsa-mir-574,
hsa-mir-575, hsa-mir-576, hsa-mir-578, hsa-mir-579, hsa-mir-580, hsa-mir-581, hsa-mir-582, hsa-mir-583, hsa-mir-584, hsa-mir-585, hsa-mir-586, hsa-mir-588, hsa-mir-589, hsa-mir-590, hsa-mir-591, hsa-mir-593, hsa-mir-597, hsa-mir-598, hsa-mir-600, hsa-mir-601, hsa-mir-605, hsa-mir-607, hsa-mir-6070, hsa-mir-6075, hsa-mir-6079,
hsa-mir-608, hsa-mir-6081, hsa-mir-6084, hsa-mir-609, hsa-mir-611, hsa-mir-612, hsa-mir-6124, hsa-mir-6125, hsa-mir-613, hsa-mir-6132, hsa-mir-6133, hsa-mir-614, hsa-mir-616, hsa-mir-617, hsa-mir-618, hsa-mir-619, hsa-mir-620, hsa-mir-621, hsa-mir-623, hsa-mir-624, hsa-mir-625, hsa-mir-626, hsa-mir-627, hsa-mir-628, hsa-mir-630,
hsa-mir-632, hsa-mir-634, hsa-mir-635, hsa-mir-636, hsa-mir-637, hsa-mir-638, hsa-mir-639, hsa-mir-640, hsa-mir-641, hsa-mir-642a, hsa-mir-643, hsa-mir-644a, hsa-mir-646, hsa-mir-647, hsa-mir-648, hsa-mir-6500, hsa-mir-6501, hsa-mir-6502, hsa-mir-6504, hsa-mir-6505, hsa-mir-6506, hsa-mir-6508, hsa-mir-6509, hsa-mir-6511a-1, hsa-mir-6511b-1,
hsa-mir-6511b-2, hsa-mir-6512, hsa-mir-6513, hsa-mir-6514, hsa-mir-6515, hsa-mir-6516, hsa-mir-652, hsa-mir-658, hsa-mir-659, hsa-mir-660, hsa-mir-661, hsa-mir-664a, hsa-mir-664b, hsa-mir-671, hsa-mir-6719, hsa-mir-6721, hsa-mir-6723, hsa-mir-6727, hsa-mir-6728, hsa-mir-6729, hsa-mir-6732, hsa-mir-6733, hsa-mir-6734, hsa-mir-6735, hsa-mir-6736,
hsa-mir-6737, hsa-mir-6738, hsa-mir-6739, hsa-mir-6740, hsa-mir-6741, hsa-mir-6742, hsa-mir-6743, hsa-mir-6745, hsa-mir-6746, hsa-mir-6747, hsa-mir-6748, hsa-mir-6749, hsa-mir-6750, hsa-mir-6751, hsa-mir-6752, hsa-mir-6753, hsa-mir-6754, hsa-mir-6755, hsa-mir-6758, hsa-mir-6759, hsa-mir-6761, hsa-mir-6762, hsa-mir-6763, hsa-mir-6764, hsa-mir-6766,
hsa-mir-6767, hsa-mir-6768, hsa-mir-6769a, hsa-mir-6769b, hsa-mir-6770-1, hsa-mir-6770-3, hsa-mir-6771, hsa-mir-6772, hsa-mir-6775, hsa-mir-6776, hsa-mir-6777, hsa-mir-6778, hsa-mir-6779, hsa-mir-6780a, hsa-mir-6780b, hsa-mir-6781, hsa-mir-6783, hsa-mir-6784, hsa-mir-6785, hsa-mir-6786, hsa-mir-6787, hsa-mir-6789, hsa-mir-6790, hsa-mir-6791, hsa-mir-6793,
hsa-mir-6797, hsa-mir-6798, hsa-mir-6799, hsa-mir-6800, hsa-mir-6801, hsa-mir-6802, hsa-mir-6803, hsa-mir-6804, hsa-mir-6805, hsa-mir-6806, hsa-mir-6807, hsa-mir-6810, hsa-mir-6811, hsa-mir-6812, hsa-mir-6813, hsa-mir-6814, hsa-mir-6816, hsa-mir-6817, hsa-mir-6818, hsa-mir-6819, hsa-mir-6820, hsa-mir-6821, hsa-mir-6822, hsa-mir-6823, hsa-mir-6824,
hsa-mir-6825, hsa-mir-6826, hsa-mir-6827, hsa-mir-6830, hsa-mir-6831, hsa-mir-6832, hsa-mir-6834, hsa-mir-6835, hsa-mir-6836, hsa-mir-6837, hsa-mir-6838, hsa-mir-6839, hsa-mir-6840, hsa-mir-6842, hsa-mir-6843, hsa-mir-6844, hsa-mir-6845, hsa-mir-6846, hsa-mir-6847, hsa-mir-6848, hsa-mir-6849, hsa-mir-6850, hsa-mir-6851, hsa-mir-6852, hsa-mir-6853,
hsa-mir-6854, hsa-mir-6855, hsa-mir-6856, hsa-mir-6857, hsa-mir-6858, hsa-mir-6859-1, hsa-mir-6859-3, hsa-mir-6861, hsa-mir-6862-1, hsa-mir-6862-2, hsa-mir-6864, hsa-mir-6865, hsa-mir-6866, hsa-mir-6868, hsa-mir-6869, hsa-mir-6870, hsa-mir-6871, hsa-mir-6872, hsa-mir-6873, hsa-mir-6874, hsa-mir-6875, hsa-mir-6876, hsa-mir-6877, hsa-mir-6878, hsa-mir-6879,
hsa-mir-6881, hsa-mir-6882, hsa-mir-6883, hsa-mir-6884, hsa-mir-6885, hsa-mir-6886, hsa-mir-6888, hsa-mir-6889, hsa-mir-6890, hsa-mir-6891, hsa-mir-6892, hsa-mir-6893, hsa-mir-6894, hsa-mir-6895, hsa-mir-7-1, hsa-mir-7106, hsa-mir-7107, hsa-mir-7108, hsa-mir-7109, hsa-mir-711, hsa-mir-7110, hsa-mir-7111, hsa-mir-7113, hsa-mir-7114, hsa-mir-7150,
hsa-mir-7152, hsa-mir-7157, hsa-mir-7161, hsa-mir-744, hsa-mir-760, hsa-mir-761, hsa-mir-762, hsa-mir-7641-2, hsa-mir-765, hsa-mir-766, hsa-mir-769, hsa-mir-7704, hsa-mir-7705, hsa-mir-7706, hsa-mir-7844, hsa-mir-7851, hsa-mir-7853, hsa-mir-7854, hsa-mir-7856, hsa-mir-7974, hsa-mir-7976, hsa-mir-8055, hsa-mir-8057, hsa-mir-8063, hsa-mir-8064,
hsa-mir-8066, hsa-mir-8072, hsa-mir-8073, hsa-mir-8075, hsa-mir-8077, hsa-mir-8082, hsa-mir-8085, hsa-mir-8086, hsa-mir-877, hsa-mir-887, hsa-mir-921, hsa-mir-922, hsa-mir-92a-1, hsa-mir-92b, hsa-mir-93, hsa-mir-933, hsa-mir-935, hsa-mir-937, hsa-mir-939, hsa-mir-940, hsa-mir-941-1, hsa-mir-941-2, hsa-mir-941-3, hsa-mir-941-4, hsa-mir-941-5,
hsa-mir-942, hsa-mir-943, hsa-mir-95, hsa-mir-96, hsa-mir-98, hsa-mir-99a, hsa-mir-99b
